Fzd7
Mus musculus, miEAA, miRTarBase mature

microRNAs (11):
mmu-miR-1195, mmu-miR-126a-3p, mmu-miR-139-5p, mmu-miR-1a-3p, mmu-miR-206-3p, mmu-miR-3082-5p, mmu-miR-3089-5p, mmu-miR-3113-5p, mmu-miR-654-3p, mmu-miR-742-3p, mmu-miR-804
